GO term: phosphoamidase activity
Species: Macaca mulatta
Database: Gene Ontology annotations
Description: Catalysis of the reaction: N-phosphocreatine + H2O = creatine + phosphate.
Identifier: GO:0050187
Parent terms: is a hydrolase activity, acting on phosphorus-nitrogen bonds
Aspect: molecular function
Evidence codes: IEA electronic annotation

Genes annotated directly (1):
- ALPL (alkaline phosphatase, biomineralization associated): enables, IEA
